GO term: glutathione transferase activity
Species: Dictyostelium discoideum
Database: Gene Ontology annotations
Description: Catalysis of the reaction: RX + glutathione = an S-substituted glutathione + a halide anion + H+.
Identifier: GO:0004364
Synonyms: glutathione conjugation reaction
Parent terms: is a transferase activity, transferring alkyl or aryl (other than methyl) groups
Aspect: molecular function
Evidence codes: IBA biological aspect of ancestor; IDA direct assay; IEA electronic annotation; ISS sequence or structural similarity

Genes annotated directly (8):
- DDB_G0278999 (hypothetical protein): enables, IEA
- DDB_G0274081 (hypothetical protein): enables, IDA PMID:33909675; IEA; IBA
- DDB_G0271958 (hypothetical protein): enables, ISS; IBA
- DDB_G0278997 (hypothetical protein): enables, IEA
- grxA (hypothetical protein): enables, IDA PMID:16678813
- mai (maleylacetoacetate isomerase): enables, ISS; IBA
- DDB_G0280317 (hypothetical protein): enables, IEA; ISS; IBA
- DDB_G0272632 (hypothetical protein): enables, IDA PMID:33909675; IEA; IBA

Genes annotated directly: enables, IEA; IBA (6):
DDB_G0268138, DDB_G0274263, DDB_G0283575, DDB_G0286341, DDB_G0290291, DDB_G0292030

Genes annotated directly: enables, IBA (10):
- DDB_G0287793 (hypothetical protein)
- DDB_G0276351 (hypothetical protein)
- DDB_G0280881 (hypothetical protein)
- DDB_G0271892 (hypothetical protein)
- DDB_G0273153 (hypothetical protein)
- DDB_G0273923 (hypothetical protein)
- DDB_G0293840 (hypothetical protein)
- DDB_G0274705 (hypothetical protein)
- DDB_G0293122 (hypothetical protein)
- DDB_G0274223 (hypothetical protein)
